microRNA set: positive regulation of DNA-templated transcription, elongation (GO:0032786)
Species: Homo sapiens
Database: miEAA, GO Annotations indirect mature

microRNAs (488):
hsa-miR-128-3p, hsa-miR-4524a-5p, hsa-miR-485-5p, hsa-miR-6751-5p, hsa-miR-6737-5p, hsa-miR-3190-5p, hsa-miR-1972, hsa-miR-503-5p, hsa-miR-548aw, hsa-miR-486-3p, hsa-let-7d-5p, hsa-miR-4447, hsa-miR-30b-5p, hsa-miR-5688, hsa-miR-3622a-3p, hsa-miR-4451, hsa-miR-1250-3p, hsa-miR-450b-5p, hsa-let-7g-5p, hsa-miR-133b, hsa-miR-6830-3p, hsa-miR-6128, hsa-miR-874-3p, hsa-miR-4739, hsa-miR-125b-5p,
hsa-miR-6804-3p, hsa-miR-4496, hsa-miR-3192-5p, hsa-miR-542-3p, hsa-miR-548ac, hsa-miR-4433a-3p, hsa-miR-876-3p, hsa-miR-6880-5p, hsa-miR-802, hsa-miR-548ax, hsa-miR-133a-3p, hsa-miR-671-5p, hsa-miR-3668, hsa-miR-5583-3p, hsa-miR-765, hsa-miR-504-3p, hsa-miR-19a-5p, hsa-miR-3934-3p, hsa-miR-4647, hsa-miR-3926, hsa-miR-6730-3p, hsa-let-7e-5p, hsa-miR-605-5p, hsa-miR-619-3p, hsa-miR-6514-5p,
hsa-miR-95-5p, hsa-let-7c-5p, hsa-miR-548d-3p, hsa-miR-32-3p, hsa-miR-4664-5p, hsa-miR-519b-3p, hsa-miR-216b-3p, hsa-miR-4326, hsa-miR-4668-3p, hsa-miR-216b-5p, hsa-miR-6782-5p, hsa-miR-5787, hsa-miR-4441, hsa-miR-4433b-3p, hsa-miR-377-3p, hsa-miR-21-5p, hsa-miR-199b-3p, hsa-miR-4516, hsa-miR-6835-5p, hsa-miR-3664-5p, hsa-miR-4262, hsa-miR-3666, hsa-miR-548f-5p, hsa-miR-4469, hsa-miR-142-3p,
hsa-miR-454-3p, hsa-miR-200c-3p, hsa-miR-6792-5p, hsa-miR-186-5p, hsa-miR-500a-5p, hsa-miR-769-3p, hsa-miR-4430, hsa-miR-4793-3p, hsa-miR-216a-3p, hsa-miR-4786-5p, hsa-miR-6871-3p, hsa-miR-19b-2-5p, hsa-miR-1301-3p, hsa-miR-1225-5p, hsa-miR-548aj-5p, hsa-miR-30a-3p, hsa-miR-1227-3p, hsa-miR-6809-5p, hsa-miR-4426, hsa-miR-548e-3p, hsa-miR-7113-3p, hsa-miR-4762-5p, hsa-miR-3189-3p, hsa-miR-3650, hsa-miR-197-3p,
hsa-miR-2861, hsa-miR-548ao-5p, hsa-miR-3671, hsa-miR-3622b-5p, hsa-miR-5004-5p, hsa-miR-6883-5p, hsa-miR-181b-5p, hsa-miR-218-5p, hsa-miR-7-5p, hsa-miR-2467-5p, hsa-miR-6828-5p, hsa-miR-1178-5p, hsa-miR-4650-5p, hsa-miR-223-3p, hsa-miR-611, hsa-miR-4282, hsa-miR-6719-3p, hsa-miR-520d-3p, hsa-miR-143-3p, hsa-miR-6823-3p, hsa-miR-424-5p, hsa-miR-373-3p, hsa-miR-338-5p, hsa-miR-181a-5p, hsa-miR-2115-3p,
hsa-miR-548a-3p, hsa-miR-6765-5p, hsa-miR-198, hsa-miR-4802-5p, hsa-miR-1237-5p, hsa-miR-29b-3p, hsa-miR-302d-3p, hsa-miR-27a-5p, hsa-miR-144-3p, hsa-miR-130b-3p, hsa-miR-8060, hsa-miR-423-3p, hsa-miR-4682, hsa-miR-4756-3p, hsa-miR-6511a-5p, hsa-miR-195-5p, hsa-miR-6779-5p, hsa-miR-1343-3p, hsa-miR-122-5p, hsa-miR-4327, hsa-miR-1229-5p, hsa-miR-3529-5p, hsa-miR-508-5p, hsa-miR-6733-5p, hsa-miR-6077,
hsa-miR-520b-3p, hsa-miR-377-5p, hsa-miR-6849-3p, hsa-miR-505-3p, hsa-miR-4287, hsa-miR-619-5p, hsa-miR-4740-3p, hsa-miR-3186-3p, hsa-miR-106a-3p, hsa-miR-4306, hsa-miR-520a-3p, hsa-miR-27a-3p, hsa-miR-221-5p, hsa-miR-301b-3p, hsa-miR-4488, hsa-miR-4638-3p, hsa-miR-4781-3p, hsa-miR-6838-5p, hsa-miR-6842-3p, hsa-miR-196a-5p, hsa-miR-548an, hsa-miR-4644, hsa-miR-3660, hsa-miR-302e, hsa-miR-130a-3p,
hsa-miR-3690, hsa-miR-6884-3p, hsa-miR-766-5p, hsa-miR-497-5p, hsa-miR-3153, hsa-miR-708-5p, hsa-miR-2114-3p, hsa-miR-6770-5p, hsa-miR-3622b-3p, hsa-miR-500b-3p, hsa-miR-335-5p, hsa-miR-548bb-3p, hsa-miR-4257, hsa-miR-4696, hsa-miR-4633-3p, hsa-miR-6506-5p, hsa-miR-6754-5p, hsa-miR-3129-5p, hsa-miR-4666a-5p, hsa-miR-16-2-3p, hsa-miR-204-5p, hsa-miR-3927-3p, hsa-miR-4526, hsa-miR-18a-3p, hsa-miR-6848-5p,
hsa-miR-6748-3p, hsa-miR-29c-3p, hsa-miR-1255a, hsa-miR-22-3p, hsa-miR-507, hsa-miR-8076, hsa-miR-6756-5p, hsa-miR-6867-3p, hsa-miR-6802-5p, hsa-miR-96-5p, hsa-miR-4770, hsa-miR-4786-3p, hsa-miR-92a-2-5p, hsa-miR-4252, hsa-miR-3127-5p, hsa-miR-6785-5p, hsa-miR-3680-3p, hsa-miR-6134, hsa-miR-4759, hsa-miR-3135b, hsa-miR-22-5p, hsa-miR-6831-5p, hsa-miR-361-5p, hsa-miR-5089-5p, hsa-let-7f-5p,
hsa-miR-4668-5p, hsa-let-7i-5p, hsa-miR-4775, hsa-miR-98-5p, hsa-miR-6736-3p, hsa-miR-29a-3p, hsa-miR-6854-5p, hsa-miR-495-3p, hsa-miR-15a-5p, hsa-miR-6894-5p, hsa-miR-155-5p, hsa-miR-4475, hsa-miR-6073, hsa-miR-140-3p, hsa-miR-7703, hsa-miR-3925-5p, hsa-miR-654-5p, hsa-miR-6509-5p, hsa-miR-615-3p, hsa-miR-6867-5p, hsa-miR-5698, hsa-miR-649, hsa-miR-4741, hsa-miR-517c-3p, hsa-miR-3681-3p,
hsa-miR-27b-3p, hsa-miR-544b, hsa-let-7b-5p, hsa-miR-3689b-3p, hsa-miR-5680, hsa-miR-509-3p, hsa-miR-126-5p, hsa-miR-4458, hsa-miR-129-1-3p, hsa-miR-195-3p, hsa-miR-1303, hsa-miR-500a-3p, hsa-miR-6765-3p, hsa-miR-548z, hsa-miR-339-5p, hsa-miR-25-3p, hsa-miR-15b-5p, hsa-miR-6842-5p, hsa-miR-548h-3p, hsa-miR-365a-5p, hsa-miR-3188, hsa-miR-608, hsa-miR-4728-5p, hsa-miR-185-5p, hsa-miR-517b-3p,
hsa-miR-548x-5p, hsa-miR-6739-5p, hsa-miR-3689a-3p, hsa-miR-372-3p, hsa-miR-7852-3p, hsa-miR-7851-3p, hsa-miR-7-1-3p, hsa-miR-362-5p, hsa-miR-93-5p, hsa-miR-6779-3p, hsa-miR-646, hsa-miR-34a-5p, hsa-miR-6890-5p, hsa-miR-4651, hsa-miR-6499-3p, hsa-miR-494-3p, hsa-miR-519a-3p, hsa-miR-320e, hsa-miR-519c-3p, hsa-let-7a-2-3p, hsa-miR-6766-5p, hsa-miR-577, hsa-miR-4700-3p, hsa-miR-181d-5p, hsa-miR-6803-5p,
hsa-miR-3614-5p, hsa-miR-1273h-5p, hsa-miR-149-5p, hsa-miR-766-3p, hsa-miR-379-5p, hsa-miR-6874-5p, hsa-miR-4803, hsa-miR-3128, hsa-miR-6879-3p, hsa-miR-4677-5p, hsa-miR-93-3p, hsa-miR-193b-3p, hsa-miR-4799-5p, hsa-miR-4536-5p, hsa-miR-6851-5p, hsa-miR-5582-5p, hsa-miR-4699-5p, hsa-miR-517a-3p, hsa-miR-4685-3p, hsa-miR-3689c, hsa-miR-3116, hsa-miR-19b-3p, hsa-miR-106b-5p, hsa-miR-30b-3p, hsa-miR-548s,
hsa-miR-1827, hsa-miR-6798-5p, hsa-miR-26b-5p, hsa-miR-510-5p, hsa-miR-520e-3p, hsa-miR-7151-3p, hsa-miR-6780a-5p, hsa-miR-302a-3p, hsa-miR-548g-5p, hsa-miR-511-5p, hsa-miR-30d-3p, hsa-miR-3197, hsa-miR-4505, hsa-miR-548ar-3p, hsa-miR-567, hsa-miR-200b-3p, hsa-miR-4675, hsa-miR-6812-5p, hsa-miR-6079, hsa-miR-1468-3p, hsa-miR-16-5p, hsa-miR-557, hsa-miR-6088, hsa-miR-6773-3p, hsa-miR-4472,
hsa-let-7g-3p, hsa-miR-3689d, hsa-miR-324-3p, hsa-miR-4280, hsa-miR-4756-5p, hsa-miR-376a-2-5p, hsa-miR-562, hsa-miR-143-5p, hsa-miR-1910-3p, hsa-miR-3611, hsa-miR-6846-5p, hsa-miR-4797-5p, hsa-miR-302d-5p, hsa-miR-4524b-5p, hsa-miR-375-3p, hsa-miR-6819-5p, hsa-miR-877-5p, hsa-miR-4790-3p, hsa-miR-4272, hsa-miR-548az-3p, hsa-miR-3975, hsa-miR-4531, hsa-miR-541-3p, hsa-miR-3131, hsa-miR-107,
hsa-miR-4684-3p, hsa-miR-520c-3p, hsa-miR-6752-5p, hsa-miR-6892-5p, hsa-miR-30e-3p, hsa-miR-181c-5p, hsa-miR-103a-3p, hsa-miR-4768-3p, hsa-miR-877-3p, hsa-miR-1253, hsa-miR-1321, hsa-miR-4719, hsa-miR-6720-5p, hsa-miR-129-2-3p, hsa-miR-3123, hsa-miR-4270, hsa-miR-6807-5p, hsa-miR-1255b-5p, hsa-miR-484, hsa-miR-4642, hsa-miR-548c-3p, hsa-miR-199a-3p, hsa-miR-296-3p, hsa-miR-3065-5p, hsa-miR-4421,
hsa-miR-5703, hsa-miR-92b-3p, hsa-miR-429, hsa-miR-1225-3p, hsa-miR-647, hsa-miR-365b-5p, hsa-miR-7162-3p, hsa-miR-6794-3p, hsa-miR-302b-3p, hsa-miR-3686, hsa-miR-342-5p, hsa-miR-570-3p, hsa-miR-6787-3p, hsa-miR-215-3p, hsa-miR-6500-3p, hsa-miR-149-3p, hsa-miR-6763-3p, hsa-miR-4295, hsa-miR-5692a, hsa-miR-4650-3p, hsa-miR-1304-5p, hsa-miR-6778-3p, hsa-miR-5693, hsa-miR-4697-5p, hsa-miR-100-5p,
hsa-miR-3670, hsa-miR-8073, hsa-miR-4500, hsa-miR-7-2-3p, hsa-miR-580-3p, hsa-miR-6818-5p, hsa-miR-323a-5p, hsa-miR-1229-3p, hsa-miR-4477a, hsa-miR-5682, hsa-miR-5585-5p, hsa-miR-19b-1-5p, hsa-miR-2116-5p, hsa-miR-6501-3p, hsa-miR-548at-5p, hsa-miR-212-5p, hsa-miR-4687-5p, hsa-miR-500b-5p, hsa-miR-7706, hsa-miR-4722-5p, hsa-miR-4639-3p, hsa-miR-585-5p, hsa-miR-124-3p, hsa-miR-302b-5p, hsa-miR-6747-5p,
hsa-miR-3163, hsa-miR-6512-3p, hsa-miR-4802-3p, hsa-miR-6863, hsa-miR-4662b, hsa-miR-3662, hsa-miR-6877-5p, hsa-miR-1266-3p, hsa-miR-301a-3p, hsa-miR-6504-3p, hsa-miR-607, hsa-miR-548f-3p, hsa-miR-19a-3p, hsa-miR-935, hsa-miR-153-5p, hsa-miR-3652, hsa-miR-5699-3p, hsa-let-7a-5p, hsa-miR-5192, hsa-miR-302c-3p, hsa-miR-3177-5p, hsa-miR-7110-5p, hsa-miR-185-3p, hsa-miR-6800-5p, hsa-miR-513a-5p,
hsa-miR-2467-3p, hsa-miR-4434, hsa-miR-6783-3p, hsa-miR-4670-3p, hsa-miR-92a-3p, hsa-miR-6500-5p, hsa-miR-4256, hsa-miR-6086, hsa-miR-31-5p, hsa-miR-5697, hsa-miR-6884-5p, hsa-miR-555, hsa-miR-3674
